# Stromal cell, Skeletal muscle

Organism: Mus musculus
Source: CellMarker 2.0
Tissue: Skeletal muscle
Condition: normal

Marker genes (2):
- Mmp3 (matrix metallopeptidase 3): experiment (PMID 31160550)
- Sdf2l1 (stromal cell-derived factor 2-like 1): experiment (PMID 31160550)

Cell Ontology: CL:0000499
Papers: Dissecting cell diversity and connectivity in skeletal muscle for myogenesis. Cell death & disease 2019 (PMID 31160550)
